# regulation of vitamin metabolic process

Organism: Homo sapiens
Source: Harmonizome dataset GO Biological Process Annotations 2015
Set type: biological process

Any process that modulates the frequency, rate or extent of the chemical reactions and pathways involving a vitamin, one of a number of unrelated organic substances that occur in many foods in small amounts and that are necessary in trace amounts for the normal metabolic functioning of the body. (Gene Ontology, GO_0030656)

Genes (12):
- AKR1C3 (aldo-keto reductase family 1 member C3)
- CD320 (CD320 molecule)
- CYP27B1 (cytochrome P450 family 27 subfamily B member 1)
- GFI1 (growth factor independent 1 transcriptional repressor)
- IFNG (interferon gamma)
- IL1B (interleukin 1 beta)
- ISX (intestine specific homeobox)
- NFKB1 (nuclear factor kappa B subunit 1)
- SNAI1 (snail family transcriptional repressor 1)
- SNAI2 (snail family transcriptional repressor 2)
- TNF (tumor necrosis factor)
- VDR (vitamin D receptor)

Link: http://amigo.geneontology.org/amigo/term/GO:0030656
